histone H3K56 acetyltransferase activity
Aspergillus nidulans FGSC A4, Gene Ontology annotations

Catalysis of the reaction: acetyl-CoA + histone H3 L-lysine (position 56) = CoA + histone H3 N6-acetyl-L-lysine (position 56).

Identifier: GO:0032931
Synonyms: histone acetylase activity (H3-K56 specific); histone acetyltransferase activity (H3-K56 specific); histone H3-K56 acetyltransferase activity; histone lysine N-acetyltransferase activity (H3-K56 specific)
Parent terms: is a histone H3 acetyltransferase activity
Aspect: molecular function
Evidence codes: IBA biological aspect of ancestor

Genes annotated directly (1):
- ANIA_08807 (H3 histone acetyltransferase RTT109): enables, IBA
